# FOLR2

Organism: Homo sapiens
Source: miEAA, NPInter mature

microRNAs (5):
hsa-miR-3192-5p, hsa-miR-196a-3p, hsa-miR-4314, hsa-miR-196b-3p, hsa-miR-1226-3p
